Organism: Homo sapiens
Source: Harmonizome dataset GO Biological Process Annotations 2015
Set type: biological process

Genes (14):
PARK7, UQCC2, ATP5IF1, SLC25A23, PID1, FLCN, MLXIPL, SLC25A33, PINK1, PPIF, DNAJC15, ATP7A, SNCA, PPARGC1A

Gene set: regulation of atp metabolic process
Any process that modulates the frequency, rate or extent of ATP metabolic process. (Gene Ontology, GO_1903578)
Link: http://amigo.geneontology.org/amigo/term/GO:1903578
